GO term: L-tyrosine binding
Species: Mus musculus
Database: Gene Ontology annotations
Description: Binding to L-tyrosine, 2-amino-3-(4-hydroxyphenyl)propanoic acid.
Identifier: GO:0072545
Synonyms: L-Tyr binding
Parent terms: is a amino acid binding; is a carboxylic acid binding; is a cation binding
Aspect: molecular function
Evidence codes: IBA biological aspect of ancestor; IEA electronic annotation; ISO sequence orthology; ISS sequence or structural similarity

Genes annotated directly (2):
- Gpr143 (G protein-coupled receptor 143): enables, IEA; ISS; IBA; ISO
- Yars2 (tyrosyl-tRNA synthetase 2 (mitochondrial)): enables, IEA; ISO
